Organism: Homo sapiens
Source: Harmonizome dataset Pathway Commons Protein-Protein Interactions
Set type: interacting protein
Association: protein-protein associations from low-throughput or high-throughput protein-protein interaction data
Measurement: association by data aggregation

Genes (7):
- NPAS2 (neuronal PAS domain protein 2)
- PRMT6 (protein arginine methyltransferase 6)
- NCOR1 (nuclear receptor corepressor 1)
- ONECUT1 (one cut homeobox 1)
- KDM1A (lysine demethylase 1A)
- PROP1 (PROP paired-like homeobox 1)
- TLE1 (TLE family member 1, transcriptional corepressor)

Gene set: HESX1
HESX homeobox 1. This gene encodes a conserved homeobox protein that is a transcriptional repressor in the developing forebrain and pituitary gland. Mutations in this gene are associated with septooptic dysplasia, HESX1-related growth hormone deficiency, and combined pituitary hormone deficiency. [provided by RefSeq, Jul 2008] (NCBI Entrez Gene Database, 8820)
Link: http://www.ncbi.nlm.nih.gov/gene/8820
